Neonatal Fc receptor (FCGRT)
Therapeutic Target Database, successful target

Gene: FCGRT
Synonyms: Neonatal FcR; MHC class I family-like Fc receptor; IgG Fc fragment receptor transporter, alpha chain; FcRn; FCGRT
Class: Immunoglobulin
Function: Binds to the Fc region of monomericimmunoglobulins gamma. Mediates the uptake of IgG from milk. Possible role in transfer of immunoglobulin G from mother to fetus.

Drugs by highest clinical status
Approved: Efgartigimod alfa
Phase 3: Batoclimab; Nipocalimab?; ARGX-113
Investigative: SYN-1327 (inhibitor)
